H3K4me1_Brain Cingulate Gyrus
Homo sapiens, Harmonizome dataset Roadmap Epigenomics Histone Modification Site Profiles

Set type: histone modification site profile
Association: gene-histone modification site profile associations by modification of histone near gene in cell or tissue
Measurement: histone DNA-binding by ChIP-seq

Genes (2852):
A4GALT, AADACL3, ABCA15P, ABCA2, ABCA9, ABCB6, ABCB7, ABCC13, ABCC8, ABHD1, ABHD11, ABRACL, ABRAXAS1, ABT1, ACACA, ACAD10, ACAD8, ACAD9, ACADL, ACAP2, ACCSL, ACE, ACER2, ACHE, ACOT2,
ACOX2, ACSS2, ACSS3, ACTR10, ACTR3C, ACTR6, ADAM22, ADAM23, ADAMTS10, ADAMTS12, ADAMTS15, ADAMTS19, ADAMTS20, ADAMTS3, ADAMTS6, ADAMTSL1, ADAP2, ADARB2, ADD2, ADGRB1, ADGRF3, ADIG, ADIRF, ADK, ADORA2A,
ADPRH, ADPRM, ADRA2B, ADRB2, ADSL, AEBP1, AFG1L, AFG2A, AFG3L1P, AGBL2, AGBL4, AGBL5, AGO4, AGPAT3, AGTRAP, AHI1, AHI1-DT, AHNAK, AIMP1, AK8, AK9, AKAIN1, AKAP19, AKR7A3, ALDH16A1,
ALDH1A2, ALDH1B1, ALDH1L1, ALDH5A1, ALG10, ALG12, ALG14, ALG2, ALG6, ALK, ALKAL1, ALKAL2, ALKBH1, ALKBH6, ALKBH8, ALLC, ALPL, ALS2CL, ALYREF, AMMECR1L, AMN1, AMZ2, ANAPC11, ANAPC16, ANG,
ANGPT2, ANGPT4, ANKRA2, ANKRD16, ANKRD18B, ANKRD24, ANKRD26, ANKRD28, ANKRD31, ANKRD34B, ANKRD36BP1, ANKRD42, ANKRD49, ANKRD53, ANKRD6, ANKRD9, ANKS1A, ANKS3, ANKUB1, ANLN, ANO4, ANXA4, ANXA5, AP1S2, AP3B2,
AP3M1, AP4E1, APBA2, APBA3, APLF, APMAP, APOB, APOBEC3B, APOE, APOO, APRT, AQP3, AQP4, AQP4-AS1, AQP5, ARAP3, ARFGAP1, ARFGAP3, ARHGAP12, ARHGAP18, ARHGEF12, ARIH2OS, ARL1, ARL15, ARL16,
ARL3, ARL6, ARL6IP1, ARL6IP4, ARRB2, ARRDC1, ARRDC2, ARSA, ARSJ, ARV1, ASB1, ASB16-AS1, ASB7, ASCL1, ASPHD1, ASPHD2, ASPRV1, ATAD3B, ATG14, ATG2B, ATG4D, ATOH7, ATP10A, ATP10B, ATP1B3,
ATP23, ATP2B4, ATP5MC2, ATP6V1C2, ATP6V1E2, ATP8B2, ATP8B3, ATPAF2, ATRNL1, ATXN7L2, ATXN8OS, AUNIP, AURKB, B3GAT2, B9D2, BAG4, BAG5, BANF1, BANF2, BARD1, BATF2, BATF3, BBOF1, BBS12, BBS4,
BBS7, BCAM, BCAN, BCAS2, BCAS3, BCAT2, BCKDK, BCL2L12, BHLHE23, BICC1, BICDL1, BICRAL, BIK, BIRC5, BLM, BLMH, BLOC1S5, BLOC1S5-TXNDC5, BLTP2, BLTP3A, BLVRB, BLZF1, BMAL2, BMP3, BMP6,
BMP8A, BNC2, BOC, BOK-AS1, BOLA1, BOP1, BPGM, BPHL, BPI, BRAP, BRCA1, BRCA2, BRCC3, BRD1, BRD3OS, BRD7P3, BRINP3, BRIP1, BRIX1, BRME1, BRWD1-AS1, BTBD17, BTBD6, BTBD9, BTN3A2,
BTN3A3, BUB1, BUB1B, C10orf105, C11orf71, C15orf40, C16orf46, C17orf58, C17orf75, C18orf32, C18orf54, C19orf44, C19orf48P, C1orf115, C1orf53, C1QTNF2, C1R, C1S, C20orf96, C2CD2L, C2orf42, C3orf38, C3orf52, C3orf80, C4orf33,
C4orf36, C5orf22, C5orf34, C5orf52, C6orf118, C7orf57, C8G, C8orf33, C8orf44, C8orf44-SGK3, C8orf48, C9orf163, CA11, CA13, CA3, CA5B, CACFD1, CACNA2D2, CACNB4, CALB1, CALB2, CALCA, CALD1, CALR3, CAMK2N2,
CAMTA2, CAP2, CAPN15, CARD19, CASC15, CASP6, CASTOR1, CAT, CATSPERZ, CAV2, CAVIN2, CAVIN3, CBLN1, CBX2, CBX3P2, CBY1, CC2D1A, CC2D1B, CC2D2B, CCBE1, CCDC110, CCDC121, CCDC124, CCDC13, CCDC134,
CCDC137, CCDC140, CCDC15, CCDC150, CCDC170, CCDC171, CCDC175, CCDC180, CCDC184, CCDC25, CCDC39, CCDC47, CCDC59, CCDC80, CCDC87, CCDC89, CCM2, CCN1, CCNA1, CCNA2, CCNB1, CCNE1, CCNF, CCNJL, CCS,
CCSER1, CCT6A2P, CCT6B, CD109, CD1D, CD22, CD320, CD34, CD55, CD8A, CDC20, CDC25A, CDC25C, CDC37, CDCA4, CDCA7, CDH15, CDH3, CDHR1, CDK10, CDK2, CDK5R2, CDKL2, CDKL4, CDKN2B,
CDKN2B-AS1, CDNF, CDR2L, CDS1, CEACAM1, CEBPA, CECR3, CELSR3, CENATAC, CENPA, CENPBD1P, CENPC, CENPE, CENPF, CENPH, CENPL, CENPM, CENPO, CENPP, CENPQ, CENPU, CEP126, CEP131, CEP135, CEP152,
CEP19, CEP295, CEP43, CEP70, CEP72, CEP76, CEP83, CEP85L, CERKL, CETN4P, CFAP119, CFAP126, CFAP206, CFAP20DC, CFAP210, CFAP263, CFAP276, CFAP298, CFAP299, CFAP418, CFAP61, CFAP65, CFAP69, CFAP90, CFAP91,
CFDP1, CFL1, CFLAR-AS1, CFTR, CGGBP1, CH25H, CHAC1, CHAC2, CHCHD10, CHCHD7, CHD3, CHD8, CHFR, CHGB, CHI3L2, CHKB, CHKB-CPT1B, CHLSN, CHMP1A, CHMP5, CHMP6, CHP2, CHRNA5, CHST14, CHSY3,
CIAPIN1, CIART, CIB2, CIBAR1, CIBAR1-DT, CIMIP6, CINP, CIRSR, CISD2, CIT, CITED1, CKAP2L, CKMT2, CKS2, CLDN19, CLEC11A, CLIP1, CLMB, CLMP, CLN6, CLOCK, CLP1, CLPTM1, CLPTM1L, CLSTN2,
CLUL1, CLXN, CLYBL, CMC1, CMC4, CMTM3, CNEP1R1, CNIH3, CNPY1, CNPY2, CNR1, CNTLN, CNTN6, CNTNAP5, COA4, COA7, COA8, COBLL1, COCH, COL13A1, COL14A1, COL15A1, COL24A1, COL25A1, COL27A1,
COL2A1, COL8A1, COMMD10, COMMD2, COMMD4, COPG1, COPS2, COPS5, COPS8, COPZ1, COQ10B, COQ9, COX10, COX15, COX19, COX6A2, COXFA4L2, CPAP, CPED1, CPNE4, CPNE8, CPS1-IT1, CPVL, CPXM1, CR1,
CRABP1, CRACR2A, CREB3L1, CREB5, CREBL2, CREG2, CRELD1, CRELD2, CRMA, CROT, CRPPA, CRYAB, CRYBG1, CRYZL1, CSF1R, CSK, CSNK1G1, CSNK2A2, CSRP2, CTC1, CTDP1, CTNNA3, CTNNAL1, CTNS, CTRB1,
CTSA, CTSC, CTSF, CTSK, CTSZ, CTXN2, CUTC, CXCL1, CXorf58, CYB561, CYB5B, CYB5R1, CYFIP1, CYP1A1, CYP24A1, CYP26A1, CYP46A1, CYP4F11, DAND5, DAPL1, DARS2, DBF4, DBF4B, DBX1, DCAF1,
DCDC1, DCHS2, DCT, DCTN5, DCTN6, DCTPP1, DCXR, DDAH1, DDIT4L, DDX11, DDX19B, DDX21, DDX27, DDX28, DDX51, DDX54, DDX60, DDX60L, DEDD2, DELEC1, DENND10, DENND10P1, DENND1C, DENND2A, DEPDC1,
DEPDC1B, DGAT1, DGCR6L, DGKA, DGKG, DGKH, DGKK, DHCR7, DHDH, DHFR, DHRS4L1, DHRS7C, DHX30, DHX38, DHX57, DIP2A, DIS3L, DISP2, DISP3, DKFZP434A062, DKK1, DLG2, DLGAP1, DLGAP4, DLGAP5,
DLL3, DLX1, DMAC2, DMAC2L, DMPK, DMRT2, DMWD, DNA2, DNAAF11, DNAAF8, DNAH1, DNAH11, DNAH5, DNAH6, DNAI7, DNAJB1, DNAJB5, DNAJC10, DNAJC13, DNAJC16, DNAJC24, DNAJC4, DNLZ, DNM3OS, DOC2B,
DOC2GP, DOCK3, DOCK9, DOK4, DONSON, DOP1A, DPH5, DPH6, DPM1, DPP3, DPP7, DPY19L4, DRAM1, DRAM2, DRC5, DRD1, DROSHA, DSCC1, DSCR9, DSP, DTYMK, DUOX1, DUOXA1, DUS2, DUSP1,
DUSP12, DUSP15, DUSP2, DUSP4, DUT, DVL2, DYDC2, DYNLRB2, DYNLT2, DYNLT4, DYRK3, DZANK1, E2F2, E2F5, EBF2, ECE2, ECEL1P2, ECI1, ECM1, ECRG4, EDC4, EDN2, EEF1AKMT2, EEF1AKMT3, EEF1B2,
EEFSEC, EEIG2, EFCAB12, EFCAB13, EFCAB6, EFCAB7, EFEMP2, EFNA2, EFNB3, EGFEM1P, EGFLAM, EGOT, EHF, EID2, EID2B, EIF1AD, EIF2A, EIF2AK2, EIF2B5, EIF2S3, EIF4E1B, EIF4E2, EIF4ENIF1, EIF5A2, EIF6,
ELAC2, ELAPOR1, ELOVL3, ELP4, EMC7, EMG1, EMILIN2, EMSY, EN2, ENO4, ENTPD3-AS1, ENTPD5, ENTPD7, ENTREP2, EPB41, EPB41L1, EPB41L3, EPB41L4A, EPB41L5, EPHA10, EPHB2, EPHB3, EPHB6, EPHX2, EPHX4,
EPN1, EPOP, ERAL1, ERAP2, ERBB2, ERBB3, ERC1, ERCC1, ERCC2, ERCC8, ERGIC3, ERI1, ERI2, ERICH3, ERICH6B, ERMARD, ESPL1, ESR2, ESRP1, ESRRA, ESYT2, ETFRF1, ETV5, EVA1C, EVX2,
EXD3, EXO1, EXOC8, EXOSC6, EXPH5, EYA3, EZH2, F2R, F5, FAAP100, FABP7, FAHD2A, FAM111A, FAM111B, FAM135B, FAM149A, FAM151B, FAM161A, FAM161B, FAM163B, FAM181A-AS1, FAM184B, FAM185A, FAM201A, FAM222B,
FAM229B, FAM234A, FAM234B, FAM241B, FAM24B, FAM24B-CUZD1, FAM32A, FAM3A, FAM47E-STBD1, FAM50B, FAM78A, FAM89B, FANCF, FANCI, FARS2, FAS-AS1, FAXC, FBH1, FBLIM1, FBN2, FBXL18, FBXL6, FBXO17, FBXO27, FBXO30,
FBXO4, FBXO48, FBXO5, FBXW5, FBXW7, FCHO2, FCRLA, FCSK, FDX2, FDXACB1, FDXR, FEN1, FERD3L, FERMT3, FERRY3, FETUB, FGD6, FGF1, FGF10, FGF12, FGF14, FGF18, FGF20, FGF22, FGF5,
FGF7, FGFR1OP2, FHAD1, FHIP1A, FHL2, FIG4, FIGLA, FIGNL1, FKBP11, FKBP1B, FKBP5, FLJ21408, FLJ30679, FLJ33534, FLVCR1, FLVCR1-DT, FLVCR2, FLYWCH2, FMC1, FMO4, FN3KRP, FNDC11, FNDC4, FOS, FOXE1,
FOXH1, FOXI2, FOXJ1, FOXL2, FOXM1, FOXQ1, FOXRED1, FRAS1, FREM2, FREM3, FRMD4B, FRMPD1, FRZB, FTO, FTSJ1, FUBP1, FUBP3, FUCA2, FZD10, FZD2, G0S2, G6PD, GABPA, GADD45G, GALM,
GALNS, GALNT12, GALNT3, GALNTL6, GALR1, GAPVD1, GART, GAS2, GAS2L3, GAS5, GATA6, GATB, GBX1, GBX2, GCC2, GCSH, GDAP2, GDF5, GDPD5, GEMIN6, GEMIN7, GFOD2, GFPT1, GGCX, GGH,
GGT1, GGT5, GHR, GHRLOS, GID4, GINS2, GINS3, GINS4, GIPC1, GIPC2, GIT2, GJB6, GJC3, GLB1L2, GLDC, GLIPR1, GLIPR1L1, GLIS3, GLMN, GLOD4, GLRA4, GLYATL1, GLYATL2, GMDS, GMEB2,
GNA14, GNAL, GNAT1, GNG10, GNL2, GNRHR2, GNS, GOLGA1, GOLGA2, GOLT1A, GON7, GORAB, GPALPP1, GPAT3, GPC2, GPC3, GPC6, GPN1, GPN3, GPR12, GPR148, GPR158, GPR161, GPR176, GPR25,
GPR35, GPR52, GPR6, GPR61, GPR63, GPR68, GPR88, GPRC5A, GPRC5C, GPSM1, GPX4, GRB10, GREM2, GRHL2, GRHL3, GRIA1, GRIK4, GRIN3A, GRINA, GRK3, GSDMD, GSE1, GSX1, GTF2E1, GTPBP1,
GUCY1A1, GUCY1A2, GUCY1B1, GUCY2EP, GUF1, GYG1, H2AC15, H2AC16, H2AC17, H2AC8, H2BC11, H2BC12, H2BC15, H2BC17, H2BC5, H2BC6, H2BC8, H3C2, H4C3, H4C8, HAAO, HAND1, HAP1, HAPLN1, HARS2,
HAS2, HAUS2, HAUS4, HAUS5, HBM, HCG25, HCN1, HDAC6, HDAC9, HEATR5A, HEBP2, HECTD1, HECTD2, HECW1, HELLS, HELQ, HELT, HEMK2, HENMT1, HEXIM1, HGS, HGSNAT, HHIP, HIBADH, HIGD2B,
HILPDA, HINFP, HJURP, HK3, HLCS, HLX, HMCN1, HMGA2, HMGCL, HMGN2, HMX3, HNRNPA1, HNRNPA1P10, HOMER2, HOMER3, HOXD11, HPDL, HPS4, HPSE, HRAS, HS3ST2, HS3ST3A1, HS3ST3B1, HSD11B1L, HSD11B2,
HSD3B7, HSD52, HSPA14, HSPA2, HSPB2, HSPB2-C11orf52, HSPB3, HSPB6, HSPE1, HSPE1-MOB4, HTR7, HTRA2, HUNK, HYCC1, HYI, IARS1, ICAM1, ICAM5, ICOSLG, IDH3A, IDH3B, IDNK, IDUA, IFI27L2, IFI30,
IFIH1, IFNGR2, IFRD1, IFT122, IFT20, IFT22, IFT54, IFT57, IFT70A, IFTAP, IGF1, IGF2BP1, IGF2BP2, IGFBP3, IGFBP6, IGFBPL1, IGHMBP2, IL10RA, IL11RA, IL15, IL21R, IL27RA, IMMP1L, IMPACT, INAVA,
ING4, INMT, INMT-MINDY4, INPP4B, INPP5F, INPP5J, INSM2, INTS13, INTS15, IPMK, IQGAP3, IQUB, IRAG1, IRAK1, IRX3, IRX6, ISG20L2, ISLR2, ITGA8, ITGB3BP, ITIH5, ITPKA, ITPR3, ITPRIPL1, ITSN1,
IWS1, JMJD1C, JOSD2, JPH1, KANK1, KBTBD8, KCMF1, KCNA1, KCNA4, KCNB2, KCNC3, KCNE3, KCNF1, KCNH8, KCNIP4, KCNJ12, KCNJ8, KCNK13, KCNN2, KCNQ3, KCNQ4, KCNQ5, KCP, KCTD12, KCTD15,
KCTD19, KDELR3, KDM3B, KDM6B, KDSR, KHDC1, KHNYN, KIAA0586, KIAA0825, KIAA1143, KIAA1217, KIF15, KIF18B, KIF2C, KIF4A, KIF6, KIRREL1, KIRREL2, KL, KLHDC9, KLHL35, KLHL40, KMO, KMT5A, KMT5C,
KNL1, KPNA2, KPTN, KRT10-AS1, KXD1, L2HGDH, L3MBTL2, L3MBTL3, LAMA3, LAMB2, LAMP1, LAMTOR5, LARGE1, LARS2, LBX2, LCLAT1, LDAF1, LEFTY2, LENG9, LEPROTL1, LETMD1, LGALS1, LGI1, LGI2, LGMN,
LHFPL1, LHFPL3, LHX1, LIG1, LIMA1, LIMD2, LIMK1, LIMS2, LIN9, LINC00173, LINC00235, LINC00310, LINC00323, LINC00339, LINC00467, LINC00469, LINC00471, LINC00486, LINC00488, LINC00526, LINC00612, LINC00652, LINC01549, LINC01558, LINC02381,
LINC02393, LINC02817, LINC02872, LINC03042, LIPT1, LLGL2, LLPH, LMF2, LMNTD2, LMO1, LMO3, LOC100128288, LOC100128398, LOC100128531, LOC100128682, LOC100129518, LOC100130705, LOC100130950, LOC100131655, LOC100268168, LOC100270746, LOC100272217, LOC100379224, LOC100505715, LOC100505716,
LOC100506314, LOC100506474, LOC100507557, LOC100652768, LOC148709, LOC150935, LOC151484, LOC285626, LOC286189, LOC344967, LOC389332, LOC389705, LOC391322, LOC399815, LOC400548, LOC440461, LOC554223, LOC643923, LOC644554, LOC644961, LOC645434, LOC648987, LOC728392, LOC728743, LOC729506,
LOC730102, LOC81691, LOXL1, LOXL3, LOXL4, LPAR2, LPAR3, LPIN3, LPL, LRFN4, LRIF1, LRP10, LRP2, LRP3, LRRC10B, LRRC20, LRRC28, LRRC36, LRRC45, LRRC52, LRRC57, LRRC61, LRRCC1, LRRN4CL, LRWD1,
LSM1, LSM3, LSMEM2, LTBR, LTF, LVRN, LYPD6, LYRM4, LYSMD3, LZTR1, LZTS3, MACROD1, MAD1L1, MAD2L2, MAK16, MALT1, MAN1B1, MAN2C1, MANBAL, MAP1LC3B2, MAP1LC3C, MAP2K6, MAP2K7, MAP3K13, MAP3K20,
MAP3K6, MAP4K2, MAPK7, MAPKAPK5-AS1, MARCHF2, MARCHF4, MARCKSL1, MASP1, MAST1, MAU2, MBD4, MBD5, MBD6, MBLAC2, MBOAT1, MBTD1, MBTPS2, MCC, MCEE, MCF2L2, MCIDAS, MCM10, MCM2, MCM3AP, MCM4,
MCMDC2, MCOLN1, MCOLN2, MCTP1, MDGA1, ME1, MEAK7, MED12, MED18, MED19, MED23, MEF2B, MEGF6, MELTF, MELTF-AS1, MEOX2, MESP2, METAP1D, METTL1, METTL14, METTL18, METTL26, METTL27, METTL2B, MFAP4,
MFF, MFSD2B, MGAT2, MICOS13, MICU2, MIGA1, MINAR1, MIR101-2, MIR1181, MIR124-1, MIR124-3, MIR1258, MIR1284, MIR1292, MIR139, MIR152, MIR1539, MIR1908, MIR190A, MIR196B, MIR198, MIR199A2, MIR205, MIR2110, MIR3065,
MIR3131, MIR3136, MIR3140, MIR3178, MIR3185, MIR31HG, MIR320A, MIR338, MIR34A, MIR34C, MIR3651, MIR3662, MIR3677, MIR3925, MIR3928, MIR4256, MIR4281, MIR4321, MIR4323, MIR4426, MIR4441, MIR4479, MIR4488, MIR4519, MIR4633,
MIR4638, MIR4646, MIR4692, MIR4703, MIR4707, MIR4720, MIR4738, MIR4754, MIR4761, MIR4762, MIR4787, MIR4792, MIR4796, MIR551A, MIR601, MIR611, MIR623, MIR718, MIR759, MIR92A1, MIS18A, MITD1, MKI67, MLC1, MLF1,
MLLT6, MLNR, MMAA, MMAB, MMACHC, MME, MMGT1, MMP16, MMP8, MMUT, MOCOS, MOCS3, MORN2, MOS, MPHOSPH10, MPI, MPP3, MPP4, MPV17, MPV17L2, MPZL3, MRE11, MREG, MRPL1, MRPL10,
MRPL16, MRPL2, MRPL20, MRPL21, MRPL3, MRPL30, MRPL32, MRPL34, MRPL36, MRPL39, MRPL4, MRPL55, MRPL58, MRPL9, MRPS12, MRPS18C, MRPS26, MRPS7, MSRB1, MSRB3, MSTN, MSX2P1, MT1G, MT1X, MTA3,
MTCP1, MTERF3, MTFR2, MTHFD2L, MTHFS, MTHFSD, MTIF2, MTNAP1, MTRF1, MTRFR, MTUS1, MTX3, MVB12A, MVD, MVK, MXD1, MYADM, MYBL1, MYBPHL, MYCNOS, MYL6B, MYO10, MYO19, MYO1A, MYOCD,
MYT1, MZT2B, N4BP2, NAA38, NAA50, NAA60, NAALAD2, NAIF1, NANOS1, NANP, NAPRT, NARF, NARS2, NAT16, NAV2, NBPF1, NBR2, NCAPG2, NCAPH2, NCOR1, NCSTN, NDC1, NDNF, NDUFA12, NDUFA3,
NDUFAF2, NDUFB7, NDUFB9, NDUFS1, NDUFV1, NEDD4, NEFL, NEIL1, NEIL2, NEK10, NEK2, NEK4, NELFB, NEURL1, NEURL2, NEURL4, NEUROD4, NEUROG2, NEUROG3, NFATC2, NFATC2IP, NFE2L3, NFIB, NFKBID, NFKBIZ,
NFRKB, NFS1, NGDN, NGLY1, NHLRC1, NHLRC2, NHSL1-AS1, NHSL3, NIBAN1, NIBAN2, NIF3L1, NIPAL1, NIPAL2, NIT2, NKAPD1, NKIRAS1, NKX2-2, NKX3-1, NLN, NLRP14, NME1, NME1-NME2, NME3, NME7, NMRAL1,
NMU, NOC2L, NOC4L, NODAL, NOL11, NOL3, NOL6, NOL7, NOL8, NOP9, NOPCHAP1, NOVA2, NOXA1, NPBWR1, NPFFR1, NPHP1, NPM2, NPM3, NPPA-AS1, NPPC, NPTX2, NPY, NPY2R, NPY5R, NQO1,
NR1H3, NR2F6, NRF1, NRGN, NRXN1, NSL1, NSMCE1, NSUN2, NT5C, NT5C3B, NT5M, NUB1, NUBP2, NUCB2, NUDT1, NUDT14, NUDT15, NUDT16L2P, NUDT17, NUDT18, NUDT6, NUDT7, NUDT8, NUF2, NUFIP1,
NUMBL, NUP133, NUP35, NUP50, NUP88, NUSAP1, NXPH1, NXPH2, NXPH3, NXT1, OASL, OAZ3, OBI1, OCIAD2, ODAD2, ODAD4, ODC1, ODF2, OFD1, OGFOD1, OIP5, OLFML3, OPA3, OPTC, OR1N2,
ORC2, ORMDL3, OSBPL3, OSBPL8, OSGEPL1, OSR2, OTOP2, OXGR1, OXLD1, OXNAD1, P2RX6, P3H4, P4HB, PA2G4, PABPC1L, PACS1, PAFAH2, PAK1IP1, PALB2, PALM2AKAP2, PALMD, PAM, PAN2, PAN3-AS1, PAPSS2,
PARD6B, PARD6G, PARP14, PARP3, PARP6, PARPBP, PART1, PARVG, PATJ, PAWR, PAX1, PAXBP1-AS1, PAXIP1, PBK, PBXIP1, PCBD1, PCDH15, PCDH19, PCDH8, PCED1A, PCGF2, PCLAF, PCSK1, PCSK4, PCSK7,
PCSK9, PDCD2, PDE10A, PDE1C, PDE3A, PDE4D, PDIA5, PDK1, PDSS2, PDZD11, PDZD7, PDZRN4, PEBP4, PECAM1, PENK, PEPD, PER3, PERP, PET100, PEX10, PEX11G, PEX7, PFKM, PFN4, PGAM5,
PGAP3, PGM2L1, PGPEP1, PHB2, PHC1, PHETA1, PHF19, PHF20, PHF7, PHLDA1, PHOSPHO2, PHOSPHO2-KLHL23, PHOX2B, PIAS3, PICALM, PID1, PIGB, PIGG, PIGK, PIGP, PIGU, PIGW, PIGX, PIH1D1, PIH1D2,
PIK3AP1, PIK3CD-AS1, PIM2, PISD, PKD1L1, PKP1, PKP2, PLA2G4C, PLA2R1, PLAC9, PLAG1, PLAT, PLCD3, PLCD4, PLCXD1, PLCXD3, PLEKHA8, PLEKHD1, PLEKHG5, PLEKHH3, PLGRKT, PLIN1, PLIN5, PLK4, PLK5,
PLRG1, PLXDC1, PLXNC1, PM20D2, PMAIP1, PMEL, PMM2, PMS1, PMS2P3, PMS2P4, PNMA1, PNPLA3, POC1A, PODN, PODNL1, POLA2, POLD3, POLH, POLM, POLQ, POLR1A, POLR1G, POLR1H, POLR2A, POLR3D,
POLR3F, POLR3G, POLR3K, POM121L2, POP1, POP4, POP7, POPDC2, POU4F2, POU6F1, PPARGC1A, PPCS, PPDPF, PPIH, PPIL3, PPM1L, PPM1M, PPP1R13B, PPP1R13L, PPP1R14B, PPP1R1C, PPP1R26, PPP1R42, PPP2R2C, PPP2R3C,
PPP2R5C, PPP2R5E, PPP3CB, PQBP1, PRDM1, PRDM14, PRDM5, PRDX4, PRDX6, PRELID3A, PRH1, PRIM2, PRKAA1, PRKCG, PRKCSH, PRKDC, PRLR, PRMT1, PROK2, PRORP, PRPF6, PRPH, PRR19, PRR29, PRRC1,
PRRT1, PRRT4, PRSS12, PRSS33, PRSS54, PRTFDC1, PRXL2B, PRXL2C, PSEN2, PSMA2, PSMC1, PSMC3IP, PSMC4, PSMD13, PSMD5, PSMG3, PSTK, PSTPIP2, PTCD3, PTDSS1, PTGER2, PTGER3, PTGER4, PTGES, PTGES2,
PTGFR, PTH2R, PTPDC1, PTPMT1, PTPN3, PTPRT, PTRHD1, PUS1, PUS10, PUS3, PVT1, PWP1, PXMP4, PXT1, PYGL, QARS, QPCT, QPCTL, R3HDM2, RAB1B, RAB20, RAB27A, RAB27B, RAB29, RAB2B,
RAB3C, RABEP2, RABGEF1, RABGGTA, RAC3, RACGAP1, RAD1, RAD51C, RAD54B, RAET1K, RAI14, RALYL, RAMAC, RAMP3, RAPGEF5, RARRES1, RASAL2, RASL11A, RASSF5, RASSF7, RAVER1, RBL1, RBM11, RBM12B-AS1, RBM15B,
RBM19, RBM20, RBM42, RBM45, RBM47, RBM7, RBM8A, RBMS2, RBMS3, RBPMS, RBSN, RCHY1, RCOR1, RDM1, REEP6, REX1BD, RFT1, RFX6, RFX8, RGL2, RGR, RGS11, RGS17, RGS2, RGS5,
RGS8, RHBDD1, RHBDF1, RHBDL1, RHEBL1, RHNO1, RHOJ, RIDA, RIMKLA, RIOK1, RIPPLY2, RITA1, RNASE4, RNF123, RNF126P1, RNF144B, RNF180, RNF185, RNF213, RNF214, RNF32, RNF32-DT, RNGTT, RNU11, RNU6ATAC,
ROBO3, ROCK2, ROMO1, RPA1, RPA3, RPAP2, RPIA, RPL13, RPL18, RPL21P44, RPL23AP53, RPL26L1, RPL27, RPL34, RPL37A, RPL7A, RPL7L1, RPP25, RPP25L, RPP40, RPPH1, RPS15AP10, RPS27L, RPS5, RPS6KA4,
RRAGC, RRM2, RRP8, RRP9, RSL1D1, RSPH1, RSPH3, RSPH4A, RSPO3, RTKN2, RTL8B, RTL9, RTN2, RTP1, RUBCNL, RUSC2, RUVBL1, RWDD2A, RWDD4, RXFP3, RXYLT1, S100PBP, S1PR1, SAAL1, SACS,
SAMD5, SAMD9, SAMD9L, SAP130, SARM1, SARS2, SART3, SBK1, SCAF1, SCAMP5, SCAND3, SCAP, SCARNA7, SCIN, SCLT1, SCLY, SCMH1, SCN3B, SCN5A, SCNN1G, SCO1, SCP2, SCPEP1, SCRG1, SCRN2,
SCUBE2, SCYL1, SDC4, SDE2, SDF2L1, SDK1, SDSL, SEC22A, SEC24A, SEC24C, SEC61B, SECISBP2, SELENOI, SELENOV, SEMA3A, SEMA4F, SEMA6D, SENP1, SEPHS1, SEPSECS, SEPT5-GP1BB, SEPTIN10, SEPTIN9, SERBP1, SERHL,
SERHL2, SERP1, SERPINA5, SERPINB8, SERPING1, SERPINH1, SERPINI1, SETD6, SEZ6, SFI1, SFR1, SFRP2, SFTPC, SFXN2, SFXN3, SGMS2, SGO1, SGO2, SGSH, SGTB, SH2B1, SH2D6, SH3TC2, SHANK3, SHC4,
SHCBP1, SHD, SHF, SHISA3, SHISA5, SHISAL2A, SHPK, SIK1, SIL1, SIRAL2, SIRT3, SIX5, SIX6, SKA1, SLA, SLC10A2, SLC10A6, SLC10A7, SLC12A8, SLC16A1, SLC16A10, SLC16A6, SLC16A8, SLC17A5, SLC18A3,
SLC19A1, SLC22A3, SLC24A3, SLC25A12, SLC25A16, SLC25A20, SLC25A23, SLC25A29, SLC25A39, SLC25A40, SLC25A5-AS1, SLC25A6, SLC26A11, SLC26A2, SLC26A4, SLC26A5, SLC27A2, SLC27A3, SLC27A4, SLC29A2, SLC2A13, SLC2A4, SLC2A5, SLC30A3, SLC30A6,
SLC30A7, SLC35A3, SLC35D3, SLC35D4, SLC35F1, SLC35F2, SLC35F5, SLC35G1, SLC35G2, SLC35G6, SLC36A4, SLC37A2, SLC38A8, SLC38A9, SLC39A8, SLC3A2, SLC41A3, SLC43A3, SLC44A3, SLC46A2, SLC47A1, SLC49A4, SLC4A3, SLC52A2, SLC67A2,
SLC6A20, SLC6A5, SLC75A1, SLC7A2, SLC7A5, SLC7A6, SLC8A3, SLC9A2, SLC9A3, SLC9A3-OT1, SLC9A8, SLC9B1, SLCO2A1, SLEAR, SLF1, SLF2, SLFN13, SLFN5, SLIRP, SLITRK2, SLU7, SLX4, SMAGP, SMCHD1, SMG9,
SMIM15, SMOC1, SMOC2, SMPD4, SMYD4, SMYD5, SNAP23, SNAP47, SNCAIP, SNHG28, SNHG32, SNIP1, SNORA10, SNORA16A, SNORA27, SNORA28, SNORA33, SNORA44, SNORA6, SNORA61, SNORA65, SNORA71A, SNORA7B, SNORA84, SNORD102,
SNORD105, SNORD110, SNORD116-12, SNORD116-4, SNORD21, SNORD25, SNORD26, SNORD27, SNORD45A, SNORD46, SNORD48, SNORD56B, SNORD58B, SNORD59A, SNORD60, SNORD68, SNORD82, SNORD83B, SNORD97, SNRNP25, SNRNP40, SNRPD2, SNRPE, SNU13, SNUPN,
SNX15, SNX2, SNX24, SNX31, SNX32, SOCS1, SON, SOS1, SOWAHC, SOX9, SP5, SP9, SPACA9, SPACDR, SPAG5, SPAG5-AS1, SPAG7, SPAG8, SPATA32, SPATA33, SPC25, SPCS1, SPDL1, SPEF2, SPG7,
SPHK1, SPHK2, SPHKAP, SPICE1, SPIRE2, SPMIP8, SPOUT1, SPRTN, SPSB3, SPSB4, SPTB, SPTSSB, SPTY2D1, SRCAP, SRD5A1, SRP14, SRP9, SRPRA, SRRD, SRRM1, SRRM4, SRSF12, SRXN1, SSH3, ST18,
ST3GAL3, ST6GALNAC2, ST6GALNAC5, ST7-AS1, ST7-OT4, STAG3, STARD5, STAT6, STAU2, STEAP2, STIL, STIP1, STK11IP, STK17A, STK32A, STK32B, STK33, STKLD1, STRA13, STRADA, STRIP2, STRN, STX8, SUCLG2, SUGP1,
SULT1C4, SUPT20H, SUPT3H, SURF1, SURF2, SURF4, SUSD5, SUV39H1, SV2C, SVIL, SWI5, SYCE2, SYDE2, SYMPK, SYNGR4, SYNJ1, SYT12, SYT15, TACO1, TACR1, TACR3, TADA2A, TAF1, TAF2, TAF3,
TAF6L, TAF9, TAL1, TAPBPL, TARBP2, TAS2R14, TASP1, TATDN1, TATDN3, TBC1D1, TBC1D19, TBC1D25, TBC1D31, TBC1D8, TBCE, TBR1, TBX2, TBX4, TCAIM, TCERG1L, TCF20, TCF24, TCF7, TCF7L1, TCHP,
TCTN1, TDRKH, TEC, TECPR1, TECPR2, TEDC2, TEFM, TEKT2, TEKT3, TENT5C, TEP1, TET3, TEX10, TEX26, TFAP2C, TFAP2E, TFCP2L1, TFIP11, TFPT, TGIF2-RAB5IF, TGM3, TGS1, THADA, THAP6, THBD,
THG1L, THNSL1, THSD7A, THYN1, TICAM2, TICRR, TIGD3, TIGD7, TIMM17B, TIMM29, TIMM44, TIMM9, TIPIN, TLL1, TLN2, TLR2, TLR3, TLR5, TM2D1, TM9SF2, TMC2, TMED1, TMEM114, TMEM120B, TMEM123,
TMEM139, TMEM140, TMEM143, TMEM151B, TMEM154, TMEM158, TMEM171, TMEM186, TMEM196, TMEM200B, TMEM209, TMEM214, TMEM216, TMEM219, TMEM237, TMEM25, TMEM255A, TMEM258, TMEM266, TMEM267, TMEM33, TMEM38A, TMEM38B, TMEM52, TMEM53,
TMEM59L, TMEM67, TMEM97, TMPO, TMT1B, TMUB2, TMX2, TMX2-CTNND1, TNFAIP1, TNFAIP2, TNFAIP6, TNFAIP8, TNFRSF17, TNFRSF19, TNFSF12, TNFSF12-TNFSF13, TOMM40L, TOMM5, TONSL, TOP1MT, TOP2A, TOR3A, TOX4, TP53, TP53TG1,
TPD52L1, TPM2, TPPP2, TPRKB, TPX2, TRAF2, TRAIP, TRAPPC1, TRAPPC11, TRAPPC2, TRAPPC2L, TREH, TRHDE, TRIM14, TRIM21, TRIM36, TRIM44, TRIM66, TRIR, TRMT10A, TRMT13, TROAP, TRPC4, TRPM4, TSACC,
TSGA10, TSPAN12, TSR2, TSSK3, TTC12, TTC13, TTC22, TTC23L, TTC28-AS1, TTC3, TTC38, TTF2, TTI1, TTI2, TTK, TTLL13, TTLL3, TTLL9, TTPAL, TUBA1B, TUBB3, TUBB6, TUBE1, TUFM, TUG1,
TUSC1, TUT1, TWIST2, TWNK, TXLNB, TXN2, TXNDC9, TXNRD3, TYK2, TYSND1, UACA, UBA6, UBALD1, UBAP1, UBB, UBE2A, UBE2C, UBE2D3, UBE2L6, UBE2QL1, UBE2R2, UBL3, UBLCP1, UBQLN4, UBR7,
UBXN8, UCHL3, UCP1, UCP2, UEVLD, ULBP1, ULK4, UNK, UNQ6494, UPP1, UQCR10, UQCR11, UQCRH, UROD, USE1, USO1, USP18, USP3, USP36, USP43, USP6NL, USPL1, UTP15, UTP18, UTP20,
UTP6, UVSSA, VAX2, VCF1, VCL, VCPIP1, VDR, VEGFC, VEZT, VGLL2, VIPR2, VMA21, VMA22, VPS13B, VPS13C, VPS16, VPS18, VPS26A, VPS28, VPS37C, VPS41, VPS45, VPS4A, VPS53, VRK2,
VSNL1, VTI1B, VWA3B, VWDE, WAC, WARS2, WBP11, WDR19, WDR3, WDR35, WDR4, WDR7, WDR74, WDR86, WDR89, WFDC1, WFDC2, WFDC3, WIF1, WIZ, WNT2, WNT3, WNT7B, WRAP73, WT1,
WT1-AS, WWC2, WWC2-AS2, XAB2, XPA, XPC, XPNPEP1, XPO5, XRCC2, XRN2, YAE1, YARS1, YBX2, YEATS4, YIF1A, YIPF2, YJU2, YWHAQ, YWHAZ, ZBED10P, ZBED5, ZBTB37, ZBTB4, ZBTB47, ZBTB7C,
ZBTB8B, ZC3H10, ZCCHC17, ZCCHC4, ZCCHC9, ZDHHC12, ZDHHC4, ZDHHC8BP, ZFAND2A, ZFAND4, ZFP28, ZFP30, ZFP36, ZFP37, ZFP62, ZFP64, ZFP69B, ZFYVE26, ZMAT5, ZMYND19, ZNF100, ZNF106, ZNF112, ZNF121, ZNF132,
ZNF133, ZNF165, ZNF18, ZNF181, ZNF202, ZNF204P, ZNF214, ZNF215, ZNF225, ZNF230, ZNF234, ZNF235, ZNF239, ZNF248, ZNF252P, ZNF252P-AS1, ZNF26, ZNF260, ZNF266, ZNF274, ZNF284, ZNF295-AS1, ZNF30, ZNF32, ZNF331,
ZNF33A, ZNF343, ZNF35, ZNF354C, ZNF358, ZNF385B, ZNF397, ZNF410, ZNF420, ZNF426, ZNF431, ZNF433, ZNF436, ZNF438, ZNF440, ZNF442, ZNF446, ZNF470, ZNF480, ZNF485, ZNF491, ZNF497, ZNF501, ZNF510, ZNF524,
ZNF527, ZNF528, ZNF529, ZNF530, ZNF543, ZNF546, ZNF559-ZNF177, ZNF561, ZNF569, ZNF570, ZNF571, ZNF573, ZNF577, ZNF578, ZNF579, ZNF580, ZNF584, ZNF587, ZNF594, ZNF596, ZNF611, ZNF613, ZNF616, ZNF619, ZNF620,
ZNF622, ZNF623, ZNF626, ZNF629, ZNF639, ZNF641, ZNF652, ZNF653, ZNF669, ZNF670, ZNF670-ZNF695, ZNF674, ZNF677, ZNF69, ZNF7, ZNF700, ZNF701, ZNF707, ZNF713, ZNF721, ZNF727, ZNF747, ZNF749, ZNF75A, ZNF763,
ZNF765, ZNF768, ZNF77, ZNF775, ZNF778, ZNF780B, ZNF781, ZNF793, ZNF8, ZNF804A, ZNF804B, ZNF808, ZNF816, ZNF816-ZNF321P, ZNF830, ZNF833P, ZNF836, ZNF846, ZNF850, ZNF853, ZNF862, ZNF875, ZNF878, ZNRF2, ZP3,
ZSWIM1, ZWINT
